Organism: Mus musculus
Source: Mouse Genome Informatics, Mammalian Phenotype annotations of single-gene genotypes

Genes whose perturbation gives this phenotype (16):
- Amer1 (APC membrane recruitment 1): Amer1<tm1.2Nbar>/Y PMID:21571217
- B3glct (beta-3-glucosyltransferase): B3glct<tm1b(KOMP)Wtsi>/B3glct<tm1b(KOMP)Wtsi> PMID:31600785; B3glct<tm1.2Nari>/B3glct<tm1.2Nari> PMID:31600785
- Cdkn1c (cyclin dependent kinase inhibitor 1C): Cdkn1c<tm1Kat>/Cdkn1c<tm1Kat> PMID:10731669
- Cpap (centrosome assembly and centriole elongation protein): Cpap<tm1a(EUCOMM)Wtsi>/Cpap<tm1a(EUCOMM)Wtsi> PMID:23166506
- Csgalnact1 (chondroitin sulfate N-acetylgalactosaminyltransferase 1): Csgalnact1<tm1.1Migar>/Csgalnact1<tm1.1Migar> PMID:30459452
- Fgfr3 (fibroblast growth factor receptor 3): Fgfr3<tm1Llm>/Fgfr3<+> PMID:23200862
- Hyal2 (hyaluronoglucosaminidase 2): Hyal2<tm1.1Bfla>/Hyal2<tm1.1Bfla> PMID:28081210
- Ifitm5 (interferon induced transmembrane protein 5): Ifitm5<em1Pmof>/Ifitm5<+> PMID:29174564
- Kcnj2 (potassium inwardly-rectifying channel, subfamily J, member 2): Kcnj2<tm1Swz>/Kcnj2<+> PMID:22949619
- Ptch1 (patched 1): Ptch1<dl>/Ptch1<dl> PMID:23897749
- Runx3 (runt related transcription factor 3): Runx3<tm1Yg>/Runx3<tm1Yg> PMID:25605327
- Tbx22 (T-box 22): Tbx22<tm1.1Sta>/Tbx22<tm1.1Sta> PMID:19648291; Tbx22<tm1.1Sta>/Y PMID:19648291
- Tent5a (terminal nucleotidyltransferase 5A): Tent5a<m1Mhda>/Tent5a<m1Mhda> PMID:26803617
- Tmem107 (transmembrane protein 107): Tmem107<tm1Lex>/Tmem107<tm1Lex> PMID:28954202
- Tnni2 (troponin I, skeletal, fast 2): Tnni2<tm1Sgao>/Tnni2<tm1Sgao> PMID:25340332
- Twsg1 (twisted gastrulation BMP signaling modulator 1): Twsg1<tm1Nosa>/Twsg1<tm1Nosa> PMID:12665593

Further genes annotated to more specific terms (47):
Frem1, Ibsp, Pds5a, Flnb, Mirc1, Pex2, Mettl5, Six2, Pdgfra, Asap1, Runx2, Pkd1, Sik3, Dusp6, Arb2a, Thrb, Axin2, Fgf9, Hdac8, Thra, Fgfr2, Fuz, Fgfrl1, Bey, Foxc1,
Twist1, Ehmt1, Tgfbr3, Alkbh1, Suco, Gli3, Apaf1, Dlx5, Tgfbr1, Fgfr1, Sp3, Erf, Nipbl, Foxn3, Hdac4, Gja1, Ihh, Ahdc1, Kat6b, Lrp6, Fgf18, Stag1

Phenotype: abnormal intramembranous bone ossification
anomaly in the process of the formation of bone in which osteoblasts secrete a collage-proteoglycan matrix that binds calcium salts and becomes calcified; intramembranous ossification is the way flat bones are formed
Identifier: MP:0008273
Parent terms: is a abnormal bone ossification
Child terms with annotated genes: impaired ossification of basisphenoid bone (3); premature intramembranous bone ossification (15); delayed intramembranous bone ossification (29); failure of intramembranous bone ossification (3); abnormal palatal shelf bone ossification (4)
